Organism: Homo sapiens
Source: miEAA, GO Annotations indirect mature

microRNAs (280):
hsa-miR-6865-3p, hsa-miR-5703, hsa-miR-2054, hsa-miR-183-5p, hsa-miR-181c-5p, hsa-miR-200c-3p, hsa-miR-548x-5p, hsa-miR-141-3p, hsa-miR-3182, hsa-miR-204-5p, hsa-miR-6076, hsa-miR-627-3p, hsa-miR-3646, hsa-miR-6829-3p, hsa-miR-302d-5p, hsa-miR-335-3p, hsa-miR-548ax, hsa-miR-302d-3p, hsa-miR-4794, hsa-miR-3180-5p, hsa-miR-3620-3p, hsa-miR-372-3p, hsa-miR-6832-3p, hsa-miR-4510, hsa-miR-98-5p,
hsa-miR-4716-3p, hsa-miR-6124, hsa-miR-181a-5p, hsa-miR-1468-3p, hsa-miR-6741-3p, hsa-miR-664a-5p, hsa-miR-6758-5p, hsa-miR-135b-5p, hsa-miR-2276-5p, hsa-miR-6127, hsa-miR-3609, hsa-miR-6856-5p, hsa-miR-3173-3p, hsa-miR-520e-3p, hsa-miR-6867-3p, hsa-miR-93-5p, hsa-miR-6512-3p, hsa-miR-185-5p, hsa-miR-383-5p, hsa-miR-891b, hsa-miR-1249-5p, hsa-miR-6731-5p, hsa-miR-211-5p, hsa-miR-548aj-5p, hsa-miR-373-3p,
hsa-miR-6791-3p, hsa-miR-1295b-5p, hsa-miR-548f-5p, hsa-miR-548ah-5p, hsa-miR-526b-3p, hsa-miR-3613-3p, hsa-miR-4753-3p, hsa-miR-17-5p, hsa-miR-629-3p, hsa-miR-4726-3p, hsa-miR-200a-3p, hsa-miR-6739-3p, hsa-miR-548z, hsa-miR-1321, hsa-miR-196a-5p, hsa-miR-8485, hsa-miR-1915-3p, hsa-miR-429, hsa-miR-6892-3p, hsa-miR-4723-3p, hsa-miR-92a-3p, hsa-miR-6130, hsa-miR-363-3p, hsa-miR-877-3p, hsa-miR-519b-3p,
hsa-miR-6797-3p, hsa-miR-6780a-3p, hsa-miR-3148, hsa-miR-4520-3p, hsa-miR-744-3p, hsa-miR-4306, hsa-miR-889-5p, hsa-miR-4516, hsa-miR-20a-5p, hsa-miR-302b-5p, hsa-miR-607, hsa-miR-24-3p, hsa-miR-6077, hsa-miR-6746-5p, hsa-miR-603, hsa-miR-5591-3p, hsa-miR-4531, hsa-miR-944, hsa-miR-5693, hsa-miR-520b-3p, hsa-miR-4273, hsa-miR-6798-3p, hsa-miR-7113-3p, hsa-miR-4323, hsa-miR-4778-3p,
hsa-miR-25-3p, hsa-miR-181b-5p, hsa-miR-6840-3p, hsa-miR-4784, hsa-miR-4325, hsa-miR-135a-5p, hsa-miR-4699-5p, hsa-miR-4720-3p, hsa-miR-149-3p, hsa-miR-4324, hsa-miR-943, hsa-miR-5006-3p, hsa-miR-2115-5p, hsa-miR-942-3p, hsa-miR-7977, hsa-miR-4756-5p, hsa-miR-4644, hsa-miR-6849-3p, hsa-miR-520d-3p, hsa-miR-3189-5p, hsa-miR-1253, hsa-miR-6873-5p, hsa-miR-4802-3p, hsa-miR-1307-3p, hsa-miR-6870-5p,
hsa-miR-124-3p, hsa-miR-140-5p, hsa-miR-3183, hsa-miR-516a-3p, hsa-miR-331-5p, hsa-miR-548g-5p, hsa-miR-4434, hsa-miR-7156-5p, hsa-miR-548as-3p, hsa-miR-128-3p, hsa-miR-3927-3p, hsa-miR-5701, hsa-miR-302b-3p, hsa-miR-4796-3p, hsa-miR-4685-3p, hsa-miR-338-3p, hsa-miR-519a-3p, hsa-miR-6890-3p, hsa-miR-4638-5p, hsa-miR-6720-5p, hsa-miR-4778-5p, hsa-miR-4520-2-3p, hsa-miR-4659b-3p, hsa-miR-32-5p, hsa-miR-6515-3p,
hsa-miR-6511b-3p, hsa-miR-6771-5p, hsa-miR-6833-3p, hsa-miR-3662, hsa-miR-1470, hsa-miR-4529-3p, hsa-miR-4728-5p, hsa-miR-765, hsa-miR-4530, hsa-miR-4284, hsa-miR-302e, hsa-miR-5589-3p, hsa-miR-6509-5p, hsa-miR-6760-5p, hsa-miR-1304-3p, hsa-miR-4684-3p, hsa-miR-4667-3p, hsa-miR-6133, hsa-miR-4287, hsa-miR-516b-3p, hsa-miR-4739, hsa-miR-6757-3p, hsa-miR-3150b-3p, hsa-miR-6749-3p, hsa-miR-375-3p,
hsa-miR-6797-5p, hsa-miR-203a-3p, hsa-miR-5001-3p, hsa-miR-548ao-5p, hsa-miR-2115-3p, hsa-miR-891a-5p, hsa-miR-1200, hsa-miR-378a-5p, hsa-miR-1238-3p, hsa-miR-519c-3p, hsa-miR-4691-5p, hsa-miR-8063, hsa-miR-7850-5p, hsa-miR-642a-5p, hsa-miR-3175, hsa-miR-92b-3p, hsa-miR-5571-5p, hsa-miR-141-5p, hsa-miR-548h-3p, hsa-miR-548bb-3p, hsa-miR-6846-3p, hsa-miR-6784-3p, hsa-miR-568, hsa-miR-154-5p, hsa-miR-3978,
hsa-miR-4772-5p, hsa-miR-8085, hsa-miR-7111-5p, hsa-miR-1183, hsa-let-7i-3p, hsa-miR-4698, hsa-miR-4800-3p, hsa-miR-548aw, hsa-miR-200b-3p, hsa-miR-548ac, hsa-miR-4713-5p, hsa-miR-7703, hsa-miR-6770-5p, hsa-miR-6761-5p, hsa-miR-302c-3p, hsa-miR-1912-3p, hsa-miR-6129, hsa-miR-145-5p, hsa-miR-106a-3p, hsa-miR-4293, hsa-miR-892b, hsa-miR-3927-5p, hsa-miR-526b-5p, hsa-miR-130b-5p, hsa-miR-4768-5p,
hsa-miR-3124-3p, hsa-miR-6792-3p, hsa-miR-4652-3p, hsa-miR-3074-5p, hsa-miR-519d-3p, hsa-miR-4659a-3p, hsa-miR-302a-3p, hsa-miR-623, hsa-miR-1229-3p, hsa-miR-4755-5p, hsa-miR-106a-5p, hsa-miR-4772-3p, hsa-miR-6794-5p, hsa-miR-520a-3p, hsa-miR-5698, hsa-miR-6785-5p, hsa-miR-196b-5p, hsa-miR-6891-5p, hsa-miR-6778-3p, hsa-miR-6809-3p, hsa-miR-1825, hsa-miR-367-3p, hsa-let-7b-5p, hsa-miR-6836-3p, hsa-miR-6831-5p,
hsa-miR-6511a-3p, hsa-miR-9-5p, hsa-miR-199b-5p, hsa-miR-6883-5p, hsa-miR-544b, hsa-miR-4723-5p, hsa-miR-548d-3p, hsa-miR-3667-5p, hsa-miR-1-3p, hsa-miR-7-5p, hsa-miR-5088-3p, hsa-miR-660-5p, hsa-miR-383-3p, hsa-miR-6764-5p, hsa-miR-7162-5p, hsa-miR-199a-5p, hsa-miR-106b-5p, hsa-miR-7152-5p, hsa-miR-6769b-3p, hsa-miR-564, hsa-miR-7106-3p, hsa-miR-891a-3p, hsa-miR-6875-3p, hsa-miR-4469, hsa-miR-520c-3p,
hsa-miR-6862-3p, hsa-miR-20b-5p, hsa-miR-425-3p, hsa-miR-1236-3p, hsa-miR-3185

microRNA set: cardiac vascular smooth muscle cell differentiation (GO:0060947)
